Organism: Mus musculus
Source: Alliance of Genome Resources curated wild-type expression
Aspect: anatomical structure

Genes expressed here (34):
- Adcy2 (adenylate cyclase 2): (TS28, RNA in situ) PMID:17229090
- Cntn5 (contactin 5): (TS28, immunohistochemistry) PMID:28346043; (TS28, RNA in situ) PMID:28346043
- Tspan5 (tetraspanin 5): (TS28, RNA in situ) PMID:11472858; (TS27, RNA in situ) PMID:11472858
- Plxna3 (plexin A3): (TS24, RNA in situ) PMID:11241833
- Gata3 (GATA binding protein 3): (TS24, RNA in situ) PMID:31872525
- Rxfp3 (relaxin family peptide receptor 3): (TS28, RNA in situ) PMID:15351514
- Mllt3 (myeloid/lymphoid or mixed-lineage leukemia; translocated to, 3): (TS27, knock-in reporter) PMID:19000783
- Zfhx2 (zinc finger homeobox 2): (TS28, immunohistochemistry) PMID:23300874
- Adcy1 (adenylate cyclase 1): (TS28, RNA in situ) PMID:15844169; (TS28, RNA in situ) PMID:17229090
- Atp8a1 (ATPase phospholipid transporting 8A1): (TS28, RNA in situ) PMID:11015572
- Trerf1 (transcriptional regulating factor 1): (TS28, RNA in situ) PMID:12556907
- Slitrk6 (SLIT and NTRK-like family, member 6): (TS28, RNA in situ) PMID:14643680
- Reln (reelin): (TS28, RNA in situ) PMID:9182958; (TS22, RNA in situ) PMID:9182958; 2 more
- Adam11 (a disintegrin and metallopeptidase domain 11): (TS28, RNA in situ) PMID:12088751
- Bcat1 (branched chain aminotransferase 1, cytosolic): (TS27, RNA in situ) PMID:17150414; (TS28, RNA in situ) PMID:17150414
- Ptprz1 (protein tyrosine phosphatase receptor type Z, polypeptide 1): (TS27, immunohistochemistry) PMID:17722031
- Cul5 (cullin 5): (TS22, knock-in reporter) PMID:30269386; (TS24, knock-in reporter) PMID:30269386; 1 more
- Cntn6 (contactin 6): (TS28, RNA in situ) PMID:10717476; (TS27, RNA in situ) PMID:10717476
- Nkx2-2 (NK2 homeobox 2): (TS24, RNA in situ) PMID:31872525
- Adcy8 (adenylate cyclase 8): (TS27, RNA in situ) PMID:15844169; (TS28, RNA in situ) PMID:15844169; 1 more
- Mirlet7d (microRNA let7d): (TS24, RNA in situ) PMID:31653921; (TS27, RNA in situ) PMID:31653921
- Cdh12 (cadherin 12): (TS28, RNA in situ) PMID:20723620
- Tal1 (T cell acute lymphocytic leukemia 1): (TS24, RNA in situ) PMID:31872525
- Tnk2 (tyrosine kinase, non-receptor, 2): (TS28, RNA in situ) PMID:16750431; (TS27, RNA in situ) PMID:16750431
- Mir325 (microRNA 325): (TS26, knock-in reporter) PMID:22570807
- Prmt8 (protein arginine N-methyltransferase 8): (TS28, RNA in situ) PMID:17512914
- Prkcd (protein kinase C, delta): (TS28, RNA in situ) PMID:1477958
- Plxna1 (plexin A1): (TS24, RNA in situ) PMID:11241833
- Tnc (tenascin C): (TS27, immunohistochemistry) PMID:17722031
- Epha7 (Eph receptor A7): (TS27, immunohistochemistry) PMID:10640695
- Cdh6 (cadherin 6): (TS26, RNA in situ) PMID:22371696
- Elmo2 (engulfment and cell motility 2): (TS28, RNA in situ) PMID:31521773
- Elmo1 (engulfment and cell motility 1): (TS28, RNA in situ) PMID:31521773
- Gad1 (glutamate decarboxylase 1): (TS24, RNA in situ) PMID:31872525

Further genes annotated to more specific terms (63):
Sox5, Kitl, Pax6, Srgap2, Lsamp, Htr1b, Lhx5, Ahi1, Tenm3, Tenm1, Gbx2, Arx, Nell2, Srgap3, H2-T22, Unc5c, Srgap1, Camk4, Tenm4, Slc1a2, Otx2, Rack1, Cacna2d3, Unc5d, Stx12,
Camk1, H2-M3, Htr1a, Epha5, Slc6a4, Foxp2, Mecp2, Cdkl5, Fzd10, Slc17a6, Epha4, Ntn4, Rora, Dmrtb1, Epha3, Isl1, Htr1f, Lhx9, Usp25, Cbln2, Syt1, Rorb, Fgf15, Inpp4b, H2-Q1,
Neurog2, Slc18a2, Pcdh1, Kirrel3, Lhx1, Dlx1, Cadm1, Tenm2, Htr1d, Opn4, Efna5, Tra2b, Sorcs3

Structure: lateral geniculate nucleus
Identifier: EMAPA:35478
Parent terms: is a brain nucleus; part of geniculate thalamic group
Child terms with annotated genes: dorsal lateral geniculate nucleus (54); ventral lateral geniculate nucleus (39)
